# EOMES (eomesodermin)

Organism: Homo sapiens
Source: ChEA3 tissue library, cervix
Content: genes co-expressed with the factor in samples of this tissue

Co-expressed genes (300):
AC079325.6, RPS23P10, RP11-112J1.1, AC007238.1, RP11-1029M24.1, RP11-613H2.2, ERHP1, SLC25A5P6, RPL23AP89, AC093698.1, AC083863.5, RPS26P21, CT45A11P, RBMX2P2, HMGB1P26, OR6C70, RP11-371E8.2, RP11-216N21.2, PCMTD1P7, AC090453.1, RP13-52K8.1, ARL4AP1, RPL32P26, RPL29P7, RP11-51L5.5,
AP000361.2, CD5L, NACAP2, RP11-507K13.4, RP11-156F23.2, RPL37AP8, CDC42P2, NAP1L4P3, ARL4AP2, SPRR2G, RP11-466C23.5, AC013262.1, CELA1, COX7B2, RP11-77O7.1, GAPDHP49, UBE2NL, FMO6P, RP11-463O9.1, NPIPB7, RP11-501C14.9, IL26, LDHAP1, RP4-633I8.3, SETP6,
GTF2F2P1, RP11-429P3.2, TNRC18P3, RP11-79E3.1, RPL23AP77, TPT1P11, CLEC4C, CTD-3145H4.1, AC022210.2, KB-226F1.5, DYNC1I2P1, RP11-564A8.4, RPS7P14, RP11-647O20.1, B3GALNT1P1, RPSAP8, RP11-252I13.1, HMGB1P45, RP11-363H12.1, ATP13A5, CYLC2, RP3-425P12.4, RPL32P33, RP11-259P15.4, PGAM1P6,
CD40LG, FAM9A, RPL21P136, NPIPA3, CTB-95D12.1, RP11-144C15.2, RP11-574M7.2, AC078899.1, RP11-367E12.4, DNAJA1P2, THAP12P9, TPT1P10, RPL5P23, RPL31P63, AC005776.1, MRPL37P1, PKHD1, F8, SLITRK3, CASQ1, OLIG1, PDCD1, RP11-525E9.1, TGM5, RP1-21O18.3,
PTPRO, BTNL8, TPRKBP2, ENTHD1, CTD-2014B16.2, JAKMIP1, PMS2P1, SETP2, RP3-486D24.1, STK32A, AKR1D1, RPS20P24, CTAGE11P, RP11-214O14.1, MTCO1P11, RP3-445O10.1, AC006014.7, SNRPGP2, NLRP14, RAB33A, RP11-397E7.1, TCHH, RPL10AP1, OR8S1, LINC00933,
OR7E2P, CD300LB, FTH1P5, RP11-401N16.2, SPATC1, PMP2, CTC-359D24.3, LRRC10, L1TD1, MS4A14, RP11-592N21.1, RPL3P2, C6orf52, PTCHD4, MMP7, SETD9, COLGALT2, ANKRD20A7P, FAM78B, NLRP11, IL10, SPATA6, HMGN1P8, RPL36AP41, CD300C,
KCNA3, RP11-587D21.1, RPS7P8, CCL20, PMS2P5, OR6R2P, RPL12P10, IL15RA, THAP1, RP11-90P5.1, SLC4A10, SPMIP8, CYP21A2, ATP6V1C2, AP000580.1, RPS3AP25, CXCL9, AC020983.5, RPL3P9, BZW1P1, RP11-108B14.4, TPM4P1, RP11-147I3.1, CRLF2, RP11-323I15.2,
OGFOD1P1, TIGD7, PLSCR2, CD1B, DRC10, TSPAN2, RP11-112N19.2, SAXO5, CYP7A1, CTD-3035D6.1, PPIAP29, CHI3L2, TDRD6, RGPD2, RP11-3J10.7, CHST7, LARP1BP2, RP4-604A21.1, GIMAP6, CTC-421K24.1, CD300LF, RP11-366M4.11, EEF1A1P13, MPC2, PNCK,
CXCL13, HIGD1B, CTD-2311A18.1, PLIN1, SDSL, BOLA3P3, COX7A2P2, GPR141, RPL6P27, PES1P2, RIMBP3B, RP11-134E15.2, RP11-266L9.4, RP11-452J6.2, SHLD3, RP11-605P22.1, PKIB, CTD-2161E19.1, CD1E, ZNF230, SPATA31A7, RPS4XP9, TMEM78, CTC-425K20.1, CXorf65,
CCL19, RPS4XP13, CCDC74BP1, LYSMD2, RP11-290O12.1, ABI3, MTCP1, RP11-401L13.4, RPL13AP7, SAP30, LYSMD4, CSRP3, FRG1JP, RPS23P8, RPL21P4, ADPRS, FAR2P3, EFCAB10, IL4I1, CLCN4, GALNT17, RP11-119F7.3, CMTM8, HPN, TMEM52B,
CETN3, RPL15P18, PLA1A, RPL21P39, TIMM8AP1, INTS14, CD207, FAM169BP, HSD11B1, RP11-244H3.4, CCR7, C20orf96, DCTN6, TRAF1, RP11-330L19.1, COL6A4P2, RP11-324J13.1, ATE1, HNRNPKP3, LDLRAD3, RAB9A, RPS3AP47, PAPSS1, AC144530.1, CAGE1,
VMO1, RPL21P106, PPT1, RP11-49K24.6, OPN3, AC104978.1, NOL8P1, DLL4, FAM133CP, FTLP2, FAM114A2, CIMIP5, CCDC158, APOF, AC023283.1, RPL3P1, CASP5, TBC1D30, GGACT, ASGR2, ST6GALNAC3, F13A1, ZIK1P1, IL2RA, RP11-618N24.1
